Organism: Mus musculus
Source: TFLink, small- and large-scale evidence (part 2 of 4)

Targets, continued:
Mastl, 4930404H24Rik, Ugcg, Lrrc20, Thpo, Fbxo46, Eef2k, Tob1, Synpo2, Ace, Gemin2, Eed, Gsdme, Tmem108, Bin2, Gper1, Zfp696, Ccna1, Zfp1008, Cul5, Tnrc18, Slc25a38, Naa40, Fam3c, Vwf,
Rpl7, Ctns, Sigirr, Mtcp1, Pacsin1, Mars2, Siglec15, Tle4, Yif1b, Lrp11, Klc2, Nkain1, Ppid, Tgfb2, Gpc1, Nat8l, Dhodh, Mrpl30, Shroom2, Ipo8, Ptbp2, Sh3tc1, Pygo2, H2aj, Pgm3,
Hspa4l, Adam11, Brinp2, Zfp57, Fblim1, Fgf22, 1700128F08Rik, Garem2, Nnt, Pabpc1l, Rims3, Klhl34, Zfp219, She, Gm5784, Xpr1, Ube2d2b, Gm3667, Slc9a3, Gm37988, Zhx1, Atad3a, Prep, Nrm, Ddx1,
Wdr45b, Gm26920, Gmeb1, Cep290, Rpap2, Gpr20, Samd13, A930002H24Rik, Mrpl39, Epha2, Senp2, Lias, Cnot3, Cacng8, Entpd1, Pofut1, Bloc1s5, Cln3, Tdrd3, Tmem267, Copb2, Ndufaf4, Ddx19b, Timp1, Agpat1,
Tmem115, Cmip, Slc45a1, Hsd11b2, Ciart, Parpbp, Piwil1, Ccdc97, Ccnh, Nkx1-2, Phldb1, Vps8, Mrtfb, Ap1m1, Mob3b, Tmbim4, Trmo, Svil, Wwc1, Flnb, Ackr3, Ddit4l, Tab3, Erln, Cd164l2,
Phf6, Spag9, Eif5, Nfia, Selenov, Pms2, Lin7a, Nelfe, Ssbp1, Cspg5, Akt3, Col5a3, Noto, Fam53b, Zdhhc23, Dll4, Htr4, Colec12, Lss, Cdc25b, Sfxn4, 2200002D01Rik, Lyar, Sh3gl2, Rbm26,
Tmem132c, Rgs10, Sdc4, Ptgs2, Coq7, Arhgef2, Prkag2, Krtcap2, Usb1, Peds1, Galnt4, Ptp4a1, Gmnn, Lag3, B930094E09Rik, Ccnl1, Il4i1, Sik3, Larp1b, Dchs2, Dcbld2, Pak1ip1, C2cd5, Slc10a4-ps, Scd1,
Rhog, Thoc1, Kdm2b, Mpv17l2, Tmem53, St6gal1, Pstk, Wdr44, Dlx1, Rab34, Ggt1, Smyd2, Npnt, Large2, Unc119, Cpeb2, Mrm1, Cfap299, Ass1, Or6d12, Tbata, Glis1, Fyttd1, Eif2b4, Cx3cl1,
Mpv17l, Pde4b, Tmem8b, Scml4, Zc3h12a, Hsbp1, Serpini1, Lpgat1, Mrpl49, Tmem222, Tut7, Adm, Kcnh4, Dll1, Rgl2, Cpsf4, Pdcd2l, H1f0, Prss32, Cacng7, Cad, Ap1b1, Clp1, Cacna1c, Pigs,
Khdrbs2, Slc66a1, Tra2b, Mrpl57, Muc1, Dennd5b, Arglu1, Fh1, Cdc14b, Adamts5, Mtnd5, Fzd4, Alg3, Eif3f, Zdhhc12, Plch2, Shoc2, Rbm7, Lsm2, Lrriq4, Ppp1r15a, Zbtb46, Zfp646, Cdhr5, Slc30a1,
Mthfd2l, Snip1, Epha4, Cbx5, Card10, Unc5a, Ppp4r1, Rmp64, Capzb, Rnf157, Epha5, Rabgap1, Kxd1, Aen, Ptprj, Smad1, Prdm5, Apbb1ip, Pard6b, Miip, Bbip1, Rab11fip2, Ndufa12, Actg1, Aste1,
Prtn3, Pgf, Arhgef1, Bag3, A530084C06Rik, Skor2, Ccnc, Dennd2c, Eogt, Pdgfrb, Heg1, Ufsp2, Prokr2, Wdr74, Sir2l1, Map3k9, Ltb4r2, Ift52, Mmp15, Slc35a1, Rbm12b1, Vegfa, Nrip1, Zfp36, Apex2,
Duox2, D630044L22Rik, Rwdd4a, Zfp956, Rgp1, Metrn, Nrg4, Ush1g, Pdgfa, Mybpc2, Hcn1, Cmc2, Fry, Atp5mg, Hmgcll1, Sf3a3, Toe1, Polr3g, Kcng3, Rmdn3, Pura, Zmynd19, Lhx9, Lbh, Matk,
Slc7a5, Egr3, Fras1, Tfcp2, Tnfaip8l3, Phactr2, Pid1, Anxa6, St3gal3, Cfap184, Naa30, Ntn4, Gzf1, Pdzd7, Mroh8, Gm19684, Fhl2, Slc9a5, Cilk1, Psme3ip1, Gm9978, Slc66a2, Snap91, Ap1s2, Myo10,
Tlk1, Adra1b, Dnal4, Tfip11, Aldoa, Dcdc2c, Banf1, Klf7, Galns, Tssk6, Acaa1b, Sv2c, Tcf7l2, Carm1, Grsf1, Unc13b, Zfp703, Zfp414, Ddx24, Prim1, Mpped1, Cd200, Mkks, Gnas, Adamtsl3,
Ripply2, Abca1, Chrne, Pigt, Ferry3, Zkscan8, Dnaja3, Hemk1, Slpi, Phospho1, Dph1, Ccdc92, Slc35b2, Zfp607b, Sec63, Reln, Snapin, Map2, Pias1, Specc1, Antxr2, Entpd6, Kcns1, Unc5b, Eif2b1,
Fem1b, Stx8, Ppm1h, Tpra1, Safb, Kremen1, Hnrnpa2b1, Fxn, Sgca, Gca, AA474408, Plxnb1, Evi5l, Hoxd3, Elp5, Rpl27, Vamp3, Chd3, Zzz3, Tmem43, Bms1, Srsf11, Arid1a, Tpt1, Paxip1,
Ywhag, Cdin1, Dbndd1, Amdhd2, Helz2, Mthfs, Grpel2, Calr, Gcc2, Sufu, Rasl12, Slc46a3, Anks1, Rab11fip3, Fgf15, Map3k14, Vcam1, Arrb2, Cplane2, Cnot2, Rps6, Srgap1, Dnmt3a, Fuz, Tex14,
Rad1, Usp21, Lpp, Gmppa, Zfyve9, Dvl1, Onecut1, Tmem186, Ctdp1, Myg1, Oscp1, Parva, Cct8, Fgfr3, Gna14, Chst11, Recql, Irs1, Pdk2, Insl3, Kbtbd13, Rtl6, Gaa, Klhl15, Nufip2,
Psmd9, Tmem109, Zfp189, Zfp277, Sergef, Sec16b, Acbd3, Cntn5, Bcl11a, H2bc21, Pigv, Atp2a3, Etv6, Cdc37l1, Megf6, Apex1, Vps4a, Zscan10, Ablim3, St3gal4, Izumo2, Il17d, Ap5z1, Rnf20, Csnk1g1,
Fgfr4, Zfp948, Fuca2, Stk32c, Ltv1, Kl, Gng13, Ogfod3, Efhd1, Abr, Cacng4, Coch, Dnajc25, Eif5a, Neurod2, Gas2l1, Itm2c, Cacna1g, Mpg, Gramd1c, Ankrd60, Rbm46, Pdia6, Trappc10, Arhgap10,
Dcaf6, Ccn4, Ptpn21, Vps9d1, Hoxc5, Amd1, Cacng6, Zswim7, Hsf4, Copz1, Usp15, Ccdc59, Ccdc61, Med14, Plpp5, Smad6, Eif4a1, Capza3, Cdr2, Kcnk15, Rab35, Ppfia4, Pik3r3, Rrp9, Rai14,
Gm21738, Caskin2, P2ry2, Pax2, Prkaa2, Nat9, Zfp526, Ruvbl1, Bbx, Pla2g5, Sugp2, Ifnar1, Fasn, Irak2, Plxdc1, Cfap77, Kbtbd4, Nln, Pick1, Ankrd28, Srrd, Prim2, 4930408O17Rik, Stat6, Gjb1,
Atr, Kit, Tll2, Erich1, Gpatch8, Dagla, Brme1, Slc16a14, Mtf1, Pwwp2b, Setd1a, Septin7, Hddc2, Lrrc75b, Nnat, Dicer1, Rala, Kansl2, Ccz1, Ftsj1, Abcc10, Tinagl1, Ppp1r12b, Tmem44, Bmpr1a,
Stk3, Gm9817, Bloc1s3, Arhgap4, Dnah7c, Gm28042, Clasrp, Sestd1, Ncoa7, Il17re, Zfp536, Stt3a, Ercc6, Phf20, Fndc10, Acvrl1, Mael, L3mbtl4, Zfp821, Kpnb1, Sycp2, Gjb6, Tapbp, Erich2, Pcnx2,
Ramac, Fst, Pi4ka, Myog, Pop5, Arl8b, Igsf9b, Mctp2, Cers1, Thumpd2, Nelfa, St7, Prss35, Gba2, Col15a1, Clic3, Zc3h14, Dipk1a, Wdr4, Aqp9, Syce2, Slc60a2b, Tagln2, Egr1, Serhl,
Pwp2, Fam53a, Crat, Stox2, Zfp148, Sobp, Pnpo, Slc2a1, Zfyve1, Odad3, Gadl1, Ctbp1, Insig2, Plekhb1, Rps17, Vrk1, Chst14, Med4, Anp32e, Galnt6, Capn10, Btbd8, Cttnbp2nl, Gxylt1, Ciao3,
Gm42791, Cryab, Adam2, Il20ra, Brpf3, Rbm34, Qrich2, Dnajc22, Rnf170, Sun3, Papolg, Atp6v1g2, Irx4, Cd109, Pfdn5, Zfp354a, C1qtnf6, Foxo6, Gramd1a, Mcf2l, Dact1, Mtor, Ptcra, Il12b, Wdfy3,
Ccm2, Acap3, Eva1a, Zbtb48, Aloxe3, Mamdc4, Nup107, Cdh18, Tsks, Pogz, Mavs, Kif1a, Pitrm1, Csnk2b, B4galt3, Mtrf1l, Prodh2, 1810010H24Rik, Gm5134, Limk1, Cyp26b1, Fads2, Elp6, Zfp668, Adcy3,
Dusp10, Fsip2, Ust, Gfra2, Trim75, Depdc1a, Apc, Gtf2b, Timm22, Fam227b, Nudt2, Ogfod2, 1700003F12Rik, Rps4x, Cby1, Kcnj10, Sema3a, Dsp, Lrrc4c, Dglucy, Tmem150a, Ccdc39, Pms1, Ppp3ca, Snx32,
Krt10, Cdsn, Phykpl, Cipc, Atp6v1c2, Asgr1, Atp2b4, Irf1, Trpt1, Tmem218, Prrg2, Limk2, Ppp1r9b, Gm21985, Tnnt1, Lekr1, Nipsnap2, Kcnq1, Nuak1, Gck, Cep135, Kcnk3, Otud3, Ints2, Tmem170b,
Kcnk2, Cebpzos, Tent4a, Tmem214, Msl2, Igkv4-61, Acvr2b, Fam131b, Gcc1, Tent5d, Rusf1, Arid2, Slc9d1, Trappc11, Ctps2, Nedd1, Fam131a, Zim1, Bpnt1, Fhip2b, Lrrc8d, Morc4, Smad2, Trmt11, Aars1,
Ak9, Chad, Gprasp1, Tgs1, Dnajb14, Dgkh, Camsap1, Spryd7, Arfgap2, Zfp385b, Inafm1, Rnf217, Nomo1, Rhpn1, Med6, Isl1, F3, Spock3, Trim29, Zfp62, Cenpt, Tmem79, Selenot, Cckbr, Hoxa7,
Arid3a, Ift172, Orai1, Nudt3, Clvs2, E2f7, Fgf2, Icam5, Gm10306, Sf3a1, Ankle1, Cirbp, Selplg, Map7d1, Sbf1, Icam1, Thap4, Spata7, Cd37, Dmrt1, Gpr75, Chrnb4, Anks3, Pex7, Glrx2,
Ier3, Sclt1, Kmt5c, Spata32, Cdyl, Rpap1, Cry1, Zpr1, Spsb4, Washc5, Mnx1, Spats2l, Sf3b2, Gm3336, Strn3, Hr, Xk, Oard1, Slc12a5, Gpalpp1, Myo1b, Klhl22, 4930519P11Rik, Zscan2, Rpain,
Mrpl52, Muc20, Mecp2, St13, Cox17, Xrcc2, Ildr1, Parp14, St3gal2, B3gnt7, Rarb, Mrps33, Ccl25, Aox1, Psip1, Gm10271, Crybg2, Trappc2l, Myzap, Gapdh, Slc1a2, Rusc1, Cd82, Mllt10, Ism1,
Nt5c2, Thumpd1, Dnajb5, Ssr1, Kctd11, Akap8, Tubb6, Napepld, Nf1, Ubald1, Setd7, Mettl16, Tspo2, Hyal2, Eef1g, Tmem169, Tead2, Tpbg, Zcchc24, Prkag1, Cdc5l, Yes1, Prss41, Fam168b, Tmem129,
Slc39a14, Xrcc1, Ttf2, Txn2, Bend7, Polr3c, Etfrf1, Srp9, Mnmip1, Supv3l1, Klf16, Carnmt1, Bckdhb, Ddt, Zfp36l2, Kalrn, Birc2, Ranbp17, Fibcd1, Sord, Tspan9, Btbd10, Nab1, Dbp, Ube2d3,
Wnt4, Slc13a3, Trip13, Pde6d, Ppargc1b, Rab11b, Xkr4, Tmem259, Evc2, Gm13278, Mmab, Camta1, Pdxk, Cdc50b, Atf7ip, Deptor, Mrps21, Egln3, Acox1, Ndufa1, Phlda2, Fads3, Zfpm2, Nmrk1, Nfam1,
Cstf2, Ptpn5, Fbh1, Med21, Otulinl, Dph6, Epm2a, Vsig10, Igf1, 4930524J08Rik, Galnt11, Adap1, Usp34, Nudt1, Psmb2, Myl4, Tpm2, Coq4, Gas7, 5730596B20Rik, Dcakd, Dnajc6, Nfya, Stra6, Tceanc2,
Scube2, Brcc3, Adam17, Slc12a6, Foxp2, Ccdc102a, Olig1, Fam234a, Qrfprl, Wfdc12, Rpl35a, Ndufaf2, Rfc4, Plec, Ulbp1, Foxl3, Lhcgr, Pnck, Onecut2, Fut4, Kif13a, Zfp280c, Ccdc3, Lrp10, Arfrp1,
Tango6, Snx2, Pgm5, Grem1, Sdc3, Rab40b, D430041D05Rik, Tes, Clasp1, Fhl1, Ppp1r12c, Cox5a, Atpsckmt, Natd1, Parp8, Rab2b, Rmnd5b, 6330409D20Rik, Gtpbp6, St6galnac6, Map2k2, Gm11149, Ccdc87, Wnt3a, Atp4a,
Glis3, Lsr, Myl3, Tmem132d, Gpr39, Pde8a, Nisch, Pabpc4l, Chrna3, Ints8, Rem2, Get1, Slmap, Rplp0, Slc68a2, Rufy4, Asb6, Sos2, Mettl14, Rnf182, Lcp1, Phlda1, Uqcr11, Maf1, Smap2,
Prickle3, Mxra7, Gtpbp8, Lifr, Ptprt, Atp6v1c1, Prr23a1, Serinc4, Megf8, Otud1, Aacs, Urm1, Rnf152, Ppil6, Agbl3, Tmem215, Appl1, Mblac2, Rom1, Ngef, Slc37a4, Iqck, Pex10, Orc6, Metrnl,
4930558K02Rik, Eya4, Pdk1, Dctn1, 1500011B03Rik, Plin3, Jtb, Tmem33, Myo18b, Fbxl8, Dennd4b, Shisa8, Lmbrd1, Rbbp7, Shmt1, Jade2, Spopl, Ajap1, Pierce2, Grin1, Vps26a, Adra1d, Fam199x, Stx1b, Itih5,
Fkbp7, Aire, Phactr1, Arpc1b, 4833439L19Rik, Angel2, Cntnap2, St6galnac3, Txn1, Prkch, Slirp, D930020B18Rik, LTO1, Mlf1, Apbb1, Gon7, Rfc3, Coro6, Hoxb5, Igfbp6, Acot9, Pou4f3, Vipr1, Plekhg1, Prkd2,
Aldh4a1, Spata20, Syncrip, Gfm1, Nap1l4, Vps18, Taf4b, Crybg3, Spint2, Zswim2, Kdm3a, Olfm3, Clu, Zbtb7a, Cmpk1, Mars1, Rrp15, Psmg2, Rasef, Slc25a53, N4bp2, Cog3, Ip6k2, Qtrt2, Dynlt1,
Braf, Anapc2, Atp6v0d1, Znhit6, Znhit1, Polr1has, Csmd3, Dcun1d5, Tafa5, Atp8b2, Atp8b1, Mapk1ip1, Ulk1, Slc19a2, Bola1, Zfp618, C2cd2l, Nabp2, Poldip3, Slc6a8, Shprh, Pgrmc1, Uggt2, Mfap1a, Pdik1l,
Echdc3, Dtymk, Susd6, Krtap28-13, Mtmr3, Cadm1, Tcf25, Pkm, Zfp661, Ubtd1, Samd15, Rasgef1b, Fancf, Gcnt1, Ppp1ca, Mrpl14, Tdrd1, Ltc4s, Depdc1b, Actn4, Surf6, Grin2a, Zfyve19, Paqr6, Tbx5,
Slc12a7, E2f3, Enpp5, Alox8, Ccdc116, Anks6, Inhca, Thbs3, Krtcap3, Cep126, Acaa1a, Plxna2, Rbbp8, Cd44, Khsrp, Eif2ak4, Nuak2, Slc6a16, Puf60, Ifnar2, Rasgrf2, Rccd1, Lamc2, Cenpn, Ttc17,
Appbp2, Pradc1, Rtn4rl2, Spice1, Kcnh2, Rap2a, Triobp, Mxi1, Rmnd5a, Snorc, Nras, Ubr5, Ripk2, Dera, Lamp5, Kars1, Tceal3, Tspo, Immp1l, Lhfpl6, Cldn34c1, Mrpl18, D130043K22Rik, Smarcal1, Tmem144,
Atg4c, Atosa, Acd, Tmem101, Gle1, Rspry1, Arpc4, Ankrd40, Sh3tc2, Skor1, Tafa4, Cry2, Acap1, Pitpna, Hibadh, Unkl, Fam91a1, Drap1, Drosha, Guf1, Cldn5, Mtmr2, Sntb1, Pou5f2, Slc39a13,
Tchp, Ocel1, Cyp51, Myo3b, Marchf6, Slc2a6, H1f7, Cacng5, Frmd4b, Sdcbp2, Btbd19, Pthlh, Abcc1, Abhd13, Rasgef1c, Afg3l1, Zeb2, Ahcyl1, Mcrip1, Lvrn, Adam12, Cdca4, Rttn, Pced1a, Pdcd11,
Zyg11a, Inha, Syngr3, Zdhhc13, Dpysl5, Plagl2, Brd1, Faxc, Ripk4, Clic4, Trafd1, Mat2a, Osbpl9, Kcnj12, Ankk1, Dcph1, Rxrb, Ppp4r3b, Themis2, Elovl5, Plagl1, Napa, Ganab, Arl16, Gm9821,
Igfbp4, Yaf2, Ier3ip1, Cdan1, Tsc2, Mtss2, Cdca5, Itpr3, Cmtm7, Rad51b, Slc27a2, Drgx, Actrt3, Ppib, Mrpl19, Tmem200b, Uvrag, Rassf4, Lypla1, Extl1, Dcc, Bmerb1, Fbxw8, Cramp1, Xpa,
Dusp16, Hsp90b1, Hoxd10, Ank2, F2rl1, Ssbp2, Rsad1, Pex13, Gucd1, Hmcn1, Tmcc3, Mtdh, Septin11, Phb2, Spag6, Ebf1, Sephs2, Vti1a, Txndc11, Tnik, Ikbkb, Zic4, Vwa1, Aldh18a1, Rcan3,
Gpr162, Pgm1, Pdrg1, Slc1a6, Acer3, Ppfibp2, Rexo1, Syap1, Sipa1l1, Alkbh7, Rassf2, Prdx4, Pla2g2c, Dync1i1, Rapgef1, Vps53, Axl, Col27a1, Asic3, Cyp7b1, Rgs8, Rragd, Cdkl5, Gstt3, Psmf1,
Atp5f1c, Cdca3, Klhl17, Tnfrsf1b, Grhl2, Triap1, Kiss1r, Slc17a6, Fam98a, Coprs, Scly, Lcmt2, Pus7, Gdi2, Pcdh15, Kctd3, Kctd10, Ngf, Btnl9, Gm11116, Ghdc, Synj2, Fign, Jmjd7, Gnb1,
Lrrc58, Gpr160, A730049H05Rik, Krtap10-29, Mpo, Smcr8, Pgam1, Krt14, Gnb2, Dimt1, Ftsj3, Ano4, Exo1, Lrrc8c, Dap3, Dut, Chmp1a, Slc39a6, Lrrc41, Nr2c2, Mov10, Thoc7, Pus7l, Tex11, Evi5,
Aplp2, Lrif1, Ankdd1b, Smad9, Top1mt, Gm3739, Golgb1, Fscn1, Vhl, Lrrc57, Pde5a, Ap1m2, Ncmap, Zcchc4, Araf, Coa6, Tnfrsf25, Mapkap1, Arl4a, Kmt2d, Iars2, Lats1, Cd46, Cldn15, Nfic,
Inpp4b, Dot1l, Gfm2, Avp, Bbs9, Amz1, Doc2a, Dpy19l1, Pgghg, Inka1, Arhgef37, Anapc10, Vdac3, Pagr1a, Eif2b3, Alg9, Usp33, Chrnd, Pih1d1, Nbeal2, Mapk13, Syce3, Ssc4d, Sec61a2, Fosl2,
Nppc, Hccs, Fpgs, Tbc1d1, Rarres1, Nptx1, Snai3, Lhx1, Tmem242, Ift56, Epb41l5, Psmc6, Mapk8ip3, Fubp3, Cog8, Kptn, Cabin1, Mex3b, Ehf, Heyl, Agxt, Lrfn5, Chrdl1, P2rx6, Fam161b,
Kcnj4, Pacsin3, Phf20l1, Gm10300, Rgs19, Zfp995, Nkain4, Apbb3, Zbtb7b, Frmd5, Proser2, Atf2, Pxk, Rbm20, Rnf24, Clcnka, Ccdc138, Pfkfb4, Pcbp4, Man1a, Rps27l, Nkx2-2, Kcna3, Tmeff1, Mfsd12,
Zfp236, Ndufs5, Fmc1, Psmc3, Scube1, Tm9sf2, Grhpr, Ythdf2, Ptges, Eif3a, Trp73, Nkx2-5, Fbxo11, Phf12, Trpc4ap, Hoxc4, Odf2, Ppp1r35, Wasf1, Grk6, Pip5k1c, Tbc1d23, Lef1, Abraxas1, Plxnc1,
Fbxl13, Cmklr1, Ankrd1, Zfp672, Tnc, Smtn, Slc9a2, Prss45, Noxo1, Nlgn1, Krcc1, Mib2, Ormdl1, Rwdd2a, Rab13, Grin2d, Numa1, Arhgap20, Zfp26, Syt8, Ncoa4, Wdr95, Tmem41b, Msx1, Zbtb41,
Rnf185, Klf3, Rfx5, Lasp1, Rnpep, Gdi1, Dock1, Rad51c, Dis3l2, Sec31a, Gabre, Gng5, Mfsd2b, Syt5, 9430097D07Rik, Lin28a, Alkbh1, Impdh1, Gpm6b, Ccdc158, Timp2, Ly6g6c, Tax1bp3, Naxe, Bicdl2,
Rasal1, Adgrg6, Cbx2, Spo11, Col9a2, Slc25a44, Sdhaf4, Nr1h2, Kdm5a, Pabpn1l, Trabd, Mpped2, Zfp982, Tmed10, Sun2, Esco2, Clock, Rgs17, Cacna1i, Mrps15, Arnt2, Insc, Arfgef2, Nedd4, Mbip,
M6pr, Tmsb10, Dmd, Rpl11, 2210016L21Rik, Rcan2, Krtap1-3, Prdx6, Rbl2, Ppp1r8, Fam229b, Rps6kb2, Pex11b, Cib1, Fzd3, Cdc42ep4, Acsf3, Gm20441, Psme4, Gabra2, Nup188, Filip1l, Zfp109, Gcn1, Fv1,
Mapk7, Spsb3, Grn, Rab12, Adcy8, Gfpt2, E2f5, Nrg1, Mrap, F2, Tmem219, Ehd1, Gtf2ird1, Lrp8, Cyp24a1, Nfu1, Vrk3, Nptx2, Psma4, St8sia5, Actr3, Myl2, Syce1l, Dsc3, Gm5089,
Ap5b1, Mmp16, Coa8, Ube3b, Adss1, Pih1d2, Prelid3b, Tekt3, Neurl1b, Syt9, Mef2b, Foxh1, Zfp451, Pacc1, Adamtsl2, Bloc1s1, Ifitm7, Ermp1, Mapk1ip1l, Stom, Fank1, Trmt44, Smpd2, Wiz, Chtop,
Dnaaf10, Mcrs1, Vim, Lrwd1, Nsrp1, Prkacb, Tmem181a, Diaph1, Chpt1, Dtx2, Ccdc177, Ccdc107, Ctdspl2, Cpxm2, Pskh1, Galr3, Tcp11l1, Mrpl16, Kcnk18, Polr1b, Inpp5f, D630036H23Rik, Gdf2, Gm28305, Prss39,
Npat, Xntrpc, Matr3, Epm2aip1, Ap3m2, Lcorl, Agpat3, Ascl4, Prdm11, Krtap10-27, Zar1, Zc3h13, Ppan, Scaf4, Zng1, Maml3, Dxo, Ctnnd1, Armc2, Fahd2a, Meis3, Cuedc2, Rimklb, Spring1, Pdcd6,
Jkamp, Grin2b, Def6, Kifc5b, Anxa2, Rps2, Gm42957, Pced1b, Arfgef1, Tmx2, Mgat2, Tmem230, Zfp326, Fth1, Wdr76, Kmt2b, Sema4c, Sdha, Arhgef15, Snrpa1, Slain2, Cnbp, Pbx2, Gipr, Huwe1,
Ccser2, Fcf1, Slc38a12, Smarcd3, Bnip1, Mlxipl, Mid2, Ppp1r9a, Fahd1, Shank1, Ado, Dnase1l1, Dolk, Pomp, Zscan29, Pold2, Spint1, Ext1, S100a16, Enoph1, Itfg2, Gorab, Kcnab2, Ralgds, Mcmdc2,
Hmga1, Paip2b, Rnf207, Slc25a16, Atp11a, Clns1a, 2700049A03Rik, Etnppl, Lztfl1, Socs1, Diras1, Umps, Spag5, Mrps11, Rassf3, Slc9a6, Fli1, Ugt3a2, Eif3b, Aldh1a3, Kdg4, Paip1, Ap2b1, Entpd5, Tgif2,
Utp18, Mrpl21, Smarcc1, Entpd3, Ap3s1, Fbxo25, Cpsf6, Rps10, Saal1, Ppp2r5e, Fbxo40, Commd7, Zfp275, Cntrl, Gm28043, Hspa9, Hycc2, Focad, Zfp423, Taf9, Klf8, Afap1l1, Papln, Piezo1, Rab36,
Fam89b, Spryd3, Lima1, Rbm38, Acly, Dpy19l2, Ahnak2, Nmd3, Arl8a, Tmem185b, Nkx2-9, Eaf2, Hp1bp3, Ndufb6, Tomm40, Pidd1, Pnisr, Stk31, Lrit3, Syde2, Ssh2, Nlgn2, Mrc2, Ttc23l, Rps8,
Rbis, Gfod1, Tsku, Kctd18, Zfp558, Eif4g2, Cdk8, Hmmr, Lmnb2, Gdpd5, Kif20b, Chmp4b, Gsto1, Ccdc74a, Raver1, Dhx30, Strbp, Abtb3, Nudt7, Mettl22, Gtf3c5, Yipf2, Mrpl40, Kcna6, Daw1,
Lgals12, Gm973, Scn9a, Hnrnpr, Vps26b, Atp13a2, Cdk17, Pgbd1, Eef1b2, Dennd4a, Homez, Ror2, Fbxo17, Gatb, Sstr4, Pdha1, Palm3, Nudt10, Pnpla8, Plaat1, Megf9, Pigu, Foxred2, Bola2, Surf2,
P4hb, Hmox2, Mmp2, Gipc2, Sqle, Slc10a4, Lbx1, Osgepl1, Rhot2, Samd1, Cpt1c, Osmr, Peli3, Fam161a, Hsd3b7, Snrnp70, Rpl23a, Tpst2, Vstm2a, Asah1, P3h4, B3gat1, Il1r1, Scube3, Clta,
Sgms1, Slc22a5, Zfp760, Fchsd2, Tmem255a, Hibch, Ssh1, Syt12, Znrd2, Agtrap, D16Ertd472e, Gpr156, Qrich1, Dpp6, Arl15, Gfus, Pitpnc1, Atp11b, Zfp777, Creb3l2, Mtif3, Phactr3, Galnt1, Smurf1, Pcsk6,
Mkrn2, Gadd45g, Zfp846, AU041133, Grik4, Ddx39a, Erlin2, Zfp513, Cfap45, Ppp1r14a, St6gal2, Tia1, Cpeb4, Vcf1, Mpc2, Ptgs1, CN725425, Mapk14, Odad4, Nop16, Ndufa2, Arhgap11a, Sgsm3, Psme3, Agpat2,
Prr16, Entrep1, Polr1c, Sec62, Myo18a, Ptger4, Mindy4, Lemd2, Sall3, Cnot8, Matn1, Usp30, Padi6, Rtn4ip1, Nob1, Slc25a2, Ireb2, Nkd1, Krt80, Coq6, Aldh3b1, Mixl1, Wdr45, Slc52a3, Nudt19,
Snhg16, Gpr135, Nek1, Itgb3, Il31, Sh3bp2, Prickle1, Meioc, Casp8ap2, Ociad2, Lig4, Hapln1, Hif1a, Hoxa10, Nxf2, Arf2, Stxbp1, Tst, Smim41, Cox8c, Ears2, Heatr6, Sugct, Fkbp8, Lmbr1,
P4ha2, Adamts15, Aftph, Gabrb3, St3gal6, Rps27a, Srrm4, Adamtsl4, Nsf, Aifm2, Ero1a, Timm23, Uaca, Wnt1, P3h2, Carmil3, Oxa1l, Stpg4, Gpr88, Mthfd1, Bcam, Spata3, Rpl13a, Trnp1, Ralgapa2,
Ngdn, Ppp1cc, Esr1, Ap2a1, Tbrg4, Il6ra, Usp47, Nedd8, Nkx3-1, Napg, E2f4, Tmem68, Sync, Glipr2, Eif2a, Ppp1r21, Sirt3, Insm1, Rhbdl2, Wbp2, Rps15a, Gpr146, Mapre3, Cfap53, Duoxa2,
Abcg8, Kndc1, Ephx4, Bhmt2, Sltm, Tpsb2, Rab21, Pnpla7, Slc20a2, Suco, Ffar4, Sfmbt1, Kifc1, Slfnl1, Ptprn2, Rnf39, Sema5a, Ammecr1l, Helq, Rpa1, Tfe3, Paics, Hars2, Gpr37, Nup37,
Dstyk, Hecw2, Tmem131, Rab40c, Ephb2, Mfap3, Phkb, Keap1, Wnk4, Mmp17, Kat2b, Map10, Ykt6, Tada2a, Nacc2, Chst2, Cdkn1c, Fam20c, Cbln3, Epc2, Dixdc1, Cacna2d4, Slc35g2, Celf6, Mbnl1,
Mocs3, Otop1, Sgtb, Ap1g2, Pkp4, Adcy5, Ica1l, D630045J12Rik, Ralgapa1, Col13a1, Ube2g1, Pola2, Fancg, Spata17, Scarb2, Gm43517, Tbx15, Tns4, Zbtb32, Brd7, Slc25a17, Mroh1, Dok6, Slc9b1, Spata31e2,
Papolb, Phf7, Rbm4b, Dcaf13, Tmem119, Sav1, Lsm3, Sack1b, Calb2, Hprt1, Spry2, Zfp563, Tfcp2l1, Cfdp1, Kif18b, Brd10, Zbtb43, Galt, Actr3b, Ndufv2, Lipg, Shroom1, Gatad1, Pnoc, Hoxa9,
Pqbp1, Rabgef1, Zfp521, Pak1, Rab3a, Saxo2, Cd151, Dmc1, Timp3, Bmf, Foxd2, Ccdc136, Ipp, Rapgef4, Slco4a1, Spg7, Pdcl, Snx17, Gdap2, Ephx1, Rara, Padi3, Prpf39, Cnksr2, Whr1,
Xpnpep3, Tmed4, Ercc8, Kif20a, Scaf1, Polr2h, Pde8b, Ca6, Wdr7, Syt11, Copz2, Kif24, Kif7, Fbxo33, Crlf2, Prss16, Popdc2, Hcrt, Dnm1l, Fbxo22, Cdh11, Dhx29, Camkk2, Gng12, Nol10,
Spg21, Pabpc4, Jcad, Taf1, Med20, Fbxl18, Calb1, Plxnb2, Zc3h11a, Ltn1, Ndrg4, Fam171b, Hs3st4, Gpn1, Ssbp4, Fam76a, Bclaf3, Alox12b, Vezt, Phyh, Exd2, Ahcyl2, Spred3, Smg9, Qtgal,
Hmgn1, Cfap298, Gucy1b1, Rps29, Sgms2, Hint1, Sucla2, Sh3d19, Rybp, Ppil4, Wtip, G430095P16Rik, Tspan7, Cd24a, Gabpb1, Wdr11, Plekha3, Asns, Ypel3, Gpbp1l1, Fbxw4, Cdc42se2, Npffr2, Wdr37, Suox,
Coro2a, Ldha, Msrb3, Tns1, Mob4, Iars1, Dhx36, Rfx7, Serbp1, Catsper1, Spindoc, Plcb4, Mterf3, Pltp, Gpn2, Auts2, Limd2, Dhdh, Rabl2, Bpifb2, Fam163b, Arhgef17, Pax9, Trappc13, Gpd1l,
Uqcc4, Traf5, Sacs, Flvcr1, Calm3, Nscme3l, Sdf2, Arl5c, Gm9958, Ccdc43, Wnt2b, Dlec1, Pnrc1, Akr1a1, Zfp932, Tbc1d7, Tdrkh, Med28, Srsf6, Mta1, Abcg2, Psmb7, Flrt3, Cryl1, Sema3b,
Ikzf3, Iqcm, Tmed7, Dmtf1, Zfp105, Plekhg5, Pard3, Orai2, Igsf5, Eif2ak2, Hectd4, Emc1, Hrh3, Arrb1, Dus4l, Tom1l1, Cd8a, Gid8, Rgs6, Mta3, Ppp1r11, Pdia4, Apoh, Hs3st3a1, Dph7,
Lgals3, Tmem258, Slc13a4, Otud4, Zdhhc20, Vldlr, Jag1, Sod1, Vps16, Eif3c, Klhl11, Ak5, Kdm6a, Ripply3, Mmp24, Prima1, Snx33, E2f1, Wsb1, Mef2a, Actb, Rab33a, Wdr48, Dcun1d1, Cst3,
Prmt9, Rsl1, Slc25a3, Pcdh7, Atp10d, Psma7, Ctsh, Abcc9, Alad, Abl2, Shd, Scg3, Myl6b, Actn2, Stxbp5l, Zbtb18, Axdnd1, Dab2, Septin9, Rims1, Ank1, Ttc3, Bag5, Alyref, Zfat,
Osbpl3, Slc35f5, Chrna9, Mecom, Ldoc1, Etnk2, Ppl, Isl2, Tmem183a, Cacna1a, Gm20503, Dclk2, Dhx38, Insyn2a, Rnf121, Zdhhc2, Zfp438, Gm20532, Map4k4, Ruvbl2, Nsd3, Thsd7a, Mttp, Magohb, Uri1,
Fes, H4c1, Copg2, Tmem26, Pex26, Usp25, Mtap, Bod1, Dnal1, Pibf1, Dzank1, Sparc, Nono, H2-T5, Zfp13, Ss18, Pgam5, Tfrc, Tmem74b, Abl1, Efr3a, Map2k7, Atp6v1f, Hoxc8, Rock1,
Ankrd34a, Cldnd1, Ube2q2, Ccdc9b, Rap1gap, Rhod, Cyrib, Myom3, Gpr153, Map3k11, Serf1, Fastkd1, Armcx2, Fam219b, Nabp1, Psmc4, Ufd1, Ccdc150, Mier3, Rilp, Tnfsf12, Acvr1b, Mis18bp1, Cptp, Fthl17f,
Mat2b, Tha1, Tmem151a, Otulin, Dek, Rhbdl3, Pex12, Gm21981, Ogdhl, Etl4, Zfp523, Ly6g6d, Ano9, Enpp1, Cct5, Zscan20, Atp13a3, Sp3, Pus3, Siah1b, Smim1, Acrbp, Prrc2c, Ldlrad3, C2,
Tpst1, Aco2, Dlgap1, Polr3gl, Nt5c1a, Lamtor4, Psmd3, Tal2, Pex16, Fam167a, Traip, Prrg4, Yipf6, Rab38, 2310061I04Rik, Lhx4, Usp18, Igfbp3, Cldn18, Hspg2, Moap1, Ankrd52, Slc25a54, Idh3a, Mcoln2,
Epc1, Tyw1, Mfrp, Gstm1, Mrpl34, Kdelr1, Hyal1, Macrod1, Rasa4, Snrnp200, Dusp15, Dzip1, Cdkl2, Purg, Spata24, Olfml3, Cdh7, Ptprm, Rbm42, Crtap, Luc7l3, Mrpl48, Nrtn, Aqp5, Gar1,
Pfn1, Cracr2a, Unc80, Trp53i13, Pold1, Plpp4, Atl3, Igsf3, Ntf5, Mrps22, Csgalnact2, Ramacl, P2rx7, Zmym4, Trex1, Dffb, Lemd3, Pcf11, Shank3, Ccs, Gata3os, Foxn4, Depdc7, Dcp1a, Yju2b,
Atic, Gpatch11, Tekt2, Tcf24, Actl6b, Ly6e, Slc25a4, Tbl3, Ugt8a, Fam186a, Cfap20, Cand1, Ckap4, Atf7ip2, Cbr1b, Slx4, Igdcc4, Mdh2, Hmcn2, Tamm41, Cenpb, Mllt1, Gramd1b, Shc4, Gpr180,
Nefl, Hyi, Slc43a1, Gmip, Trappc6a, Nptxr, Gpr139, Rpl22, Gm37388, Ccdc85a, Gstm4, Jph3, Tprg1l, Ckap5, Cpsf1, Dgkq, Lzts1, BC024139, Rac1, Psmb6, Zfp367, Tzmp1, Dnali1, Abhd16a, Hsd17b8,
Aph1c, Ube3d, Slc25a46, Gabra4, Macf1, Vwc2, Nle1, Gpc5, Ndufs7, Phtf1, Wnk2, Jhy, Timm50, Rgs14, Prdm1, Becn1, Fam169b, Ptges3, Cmas, Apmap, Gnb4, Iqank1, Robo3, Ift70a2, Raly,
Hlcs, Gbp8, Xpo6, Tex19.1, Zfp12, Smim8, Tmem203, Tedc1, Pvr, Ihh, Slc8a3, Ppp1r7, Secisbp2l, Immt, Steap4, Tmx1, Ptpn23, Sec24a, Sema4d, Shf, Traj52, Trim23, Bhlhb9, Bend4, Nbas,
Irgm1, Orc3, Art3, Nmb, Iqgap2, Zfp935, Tufm, Mrps12, Cdc42bpa, Arid3c, Spc25, Socs2, Nrp2, 1600014C23Rik, Fgf3, Rsf1, Dysf, Ca10, Ddx4, Rhoc, Csf2ra, Macroh2a1, Tubd1, Rxylt1, Loxl4,
Chst8, Hes6, Slc6a9, Pprc1, Psmb1, Bcl9, Csmd1, Plpbp, Fndc5, Phf19, Dnaaf1, E2f8, Pcbp1, Col8a2, Matn3, Tmem161a, Relt, Zfp358, Tyro3, Rnf26, Lgi3, Klhdc3, Slc2a4, Lonp1, Ccdc15,
Dpy19l3, Ifitm10, Tcf23, Ldb1, Pgpep1, Lysmd4, Bhlhe23, Gatc, Drc10, Camk2b, Sh3bp5, Oxsr1, Obi1, Grik2, Neil1, Plekha8, Zmynd11, Atg2b, Myo1h, Bcl2l11, Grid1, Cyfip2, Ccdc17, Pcbd2, Ovol2,
Prr3, Asmt, Kat5, Mier2, Ubxn8, B3gnt3, Palmd, Fermt3, Atpaf2, Gm29394, Myo1c, Slc25a34, Mrps7, Syt6, Adhfe1, Itga8, Nsa2, Shb, Ubash3b, Cbx4, Ttll12, Bloc1s4, Gins1, Cc2d1b, Hspb8,
Psmb8, A4galt, Dhx33, Smpd5, Rfc5, 6820408C15Rik, Wwox, Aldh6a1, Scmh1, Ttc29, Plag1, Arsb, Dhtkd1, Lrrc61, Slc6a4, Rad54l2, Pole4, Stx17, Clpx, Gjd2, Ttc16, Klhl20, Nr1d1, Zfp143, Sema3f,
Pde9a, Prdm9, Card19, Hyou1, Riox1, Tuba3a, Ech1, Dhx40, Zc3h12c, Agbl4, Cntfr, Arap1, Prrc2b, Pde3b, Stoml2, Slc10a7, Taf7l, Txnl4b, Trip11, Dock5, Slc22a23, Hltf, Cdc25c, Dnajc17, Rapgef6,
4933406P04Rik, Padi4, Adamts1, Irf2bp1, Nynrin, Klhl12, Tubgcp3, Asxl3, Gabra5, Senp8, Scrn2, Chmp2b, Tgif1, Ldlrad4, Tmem88, Gpr157, Egln2, Zer1, Trdmt1, Ptprs, Kin, Cyb5r4, Dsc2, Fbln2, Slitrk3,
Vipr2, Stn1, Tcf7, Dedd, Ccdc159, Ubxn11, Vipas39, Fbxl3, Kansl3, Cbfb, Psmc3ip, Marchf4, Abce1, H2ac25, Rpl31, Gng4, Sumo3, C1qtnf1, Sertad3, Nalf1, Trim13, Stau1, Cenpv, Phf23, Eif4enif1,
Caprin2, Bckdha, Pdcd1, Ppp6r1, Gpr137c, Ptov1, Hmx1, Rpl18, Pola1, Blcap, Hdgf, Ptbp3, Sptlc1, Spmip7, Mrap2, Mrpl12, Oxct1, Ilf3, Lkaaear1, Slc22a15, Ccdc171, Cspg4, Rassf6, Cldn9, Bcl9l,
Tbc1d9, Suclg1, Gtpbp4, Sh2d4b, Dmxl2, Gm3252, Zkscan6, Mboat7, Lmx1a, Eml5, Nuf2, Ndufa11, Srfbp1, Zfp142, Dgcr6, Ccdc85b, Tbc1d12, Tmem121b, Chtf8, Zbtb25, Zfp473, Cep83, Fam204a, Tmem116, Spef1l,
Artn, Traj27, Dnajb4, Isg20l2, Xkr8, Bcs1l, Kcne3, Serpinb6b, Tex264, Mfap2, Ptprd, Jph1, Cxxc4, Dlx2, Dchs1, Lap3, Serpinb6a, Cfap221, Usp4, B4galt4, Hamp, Dnttip1, Eci1, Med18, Nemf,
Pigq, Gpr3, Ubqln2, Ik, Gng8, Chmp5, Mrpl15, Gnptg, Osbp, Dock7, Mylip, Nutf2, Moxd1, Pfn4, Rbfa, Syn1, Atg9b, Rab6a, Ptger1, Ppp3r1, Arpc5l, Gpd2, Arhgap1, Tapbpl, Stambp

Transcription factor: Dppa4 (developmental pluripotency associated 4)
